GO term: respiratory chain complex IV
Species: Xenopus tropicalis
Database: Gene Ontology annotations
Description: A part of the respiratory chain, containing the 13 polypeptide subunits of cytochrome c oxidase, including cytochrome a and cytochrome a3. Catalyzes the oxidation of reduced cytochrome c by dioxygen (O2).
Identifier: GO:0045277
Synonyms: cytochrome c oxidase complex
Parent terms: is a cytochrome complex; is a respiratory chain complex; is a transmembrane transporter complex; is a oxidoreductase complex
Aspect: cellular component
Evidence codes: IBA biological aspect of ancestor; IEA electronic annotation

Genes annotated directly: part of, IEA (11):
cox5b cox5b.2 cox6b1 cox6c cox6cl cox7a1 cox7a2 cox7a2l cox7c mt-co1 XB5730115

Genes annotated directly: part of, IEA; IBA (5):
LOC100127750 cox4i1 cox4i2 cox7b cox5a

Genes annotated directly: part of, IBA (5):
- coxfa4 (cytochrome c oxidase associated subunit FA4)
- COX1 (cytochrome c oxidase subunit I)
- mt-co2
- cox6a2 (cytochrome c oxidase subunit VIa polypeptide 2)
- cox6a1 (cytochrome c oxidase subunit 6A1)
